Organism: Rattus norvegicus
Source: Rat Genome Database Pathway Ontology annotations
Evidence codes: ISO sequence orthology

Genes annotated directly: ISO from SMPDB (30):
- Abat (4-aminobutyrate aminotransferase)
- Acaa2 (acetyl-CoA acyltransferase 2)
- Acad8 (acyl-CoA dehydrogenase family, member 8)
- Acadm (acyl-CoA dehydrogenase medium chain)
- Acads (acyl-CoA dehydrogenase short chain)
- Acadsb (acyl-CoA dehydrogenase, short/branched chain)
- Acat1 (acetyl-CoA acetyltransferase 1)
- Aldh2 (aldehyde dehydrogenase 2 family member)
- Aldh6a1 (aldehyde dehydrogenase 6 family, member A1)
- Aox1 (aldehyde oxidase 1)
- Auh (AU RNA binding methylglutaconyl-CoA hydratase)
- Bcat1 (branched chain amino acid transaminase 1)
- Bckdha (branched chain keto acid dehydrogenase E1 subunit alpha)
- Bckdhb (branched chain keto acid dehydrogenase E1 subunit beta)
- Dbt (dihydrolipoamide branched chain transacylase E2)
- Dld (dihydrolipoamide dehydrogenase)
- Echs1 (enoyl-CoA hydratase, short chain 1)
- Hibadh (3-hydroxyisobutyrate dehydrogenase)
- Hibch (3-hydroxyisobutyryl-CoA hydrolase)
- Hmgcl (3-hydroxy-3-methylglutaryl-CoA lyase)
- Hmgcs2 (3-hydroxy-3-methylglutaryl-CoA synthase 2)
- Hsd17b10 (hydroxysteroid (17-beta) dehydrogenase 10)
- Ivd (isovaleryl-CoA dehydrogenase)
- Mccc1 (methylcrotonyl-CoA carboxylase subunit 1)
- Mccc2 (methylcrotonyl-CoA carboxylase subunit 2)
- Mcee (methylmalonyl CoA epimerase)
- Mmut (methylmalonyl-CoA mutase)
- Oxct1 (3-oxoacid CoA transferase 1)
- Pcca (propionyl-CoA carboxylase subunit alpha)
- Pccb (propionyl-CoA carboxylase subunit beta)

Pathway: methylmalonate semialdehyde dehydrogenase deficiency pathway
A rare autosomal recessive disorder resulting from alterations purine-pyrimidine and/or amino acid metabolic pathways.
Identifier: PW:0001809
Parent terms: is a inborn error of amino acid metabolism pathway; is a inborn error of purine-pyrimidine metabolism pathway
